# CHM

Organism: Homo sapiens
Source: Enrichr library BioPlex 2017
Set type: proteins that physically interact with the named protein or belong to its complex
Resource: http://bioplex.hms.harvard.edu/

Genes (20):
- RAB9B (RAB9B, member RAS oncogene family)
- RAB29 (RAB29, member RAS oncogene family)
- RAB1B (RAB1B, member RAS oncogene family)
- RAB5A (RAB5A, member RAS oncogene family)
- RAB9A (RAB9A, member RAS oncogene family)
- RAB8B (RAB8B, member RAS oncogene family)
- RAB11B (RAB11B, member RAS oncogene family)
- RABGGTA (Rab geranylgeranyltransferase subunit alpha)
- RAB5C (RAB5C, member RAS oncogene family)
- RAB30 (RAB30, member RAS oncogene family)
- RAB31 (RAB31, member RAS oncogene family)
- RAB32 (RAB32, member RAS oncogene family)
- RAB7B (RAB7B, member RAS oncogene family)
- RAB11A (RAB11A, member RAS oncogene family)
- CNTF (ciliary neurotrophic factor)
- RAB6B (RAB6B, member RAS oncogene family)
- RAB3A (RAB3A, member RAS oncogene family)
- RAB17 (RAB17, member RAS oncogene family)
- RAB1A (RAB1A, member RAS oncogene family)
- RAB27B (RAB27B, member RAS oncogene family)
